# hermaphrodite genitalia morphogenesis (GO:0048815)

Organism: Caenorhabditis elegans
Source: WormEnrichr library GO Biological Process AutoRIF Predicted zscore
Set type: genes predicted for the term from their co-expression with genes already linked to it

Genes (200):
F53B3.5, gap-2, F14B4.1, hlb-1, vab-1, T28D6.4, M02E1.1, magi-1, ptp-3, plx-1, cdh-1, F26F12.3, nab-1, jph-1, pqn-80, unc-5, C34F6.9, magu-2, bet-1, daf-1, pros-1, pha-4, ptp-1, sax-7, cdh-9,
hbl-1, syg-1, cls-3, mapk-15, syd-1, jac-1, sdn-1, acy-1, aex-3, unc-44, C08G9.2, F33G12.6, set-19, lrch-1, ebax-1, Y67D8C.9, ZK287.1, pac-1, C11E4.6, unc-16, ldb-1, lin-17, fln-2, max-1, F25F8.1,
rin-1, C16H3.3, ttyh-1, sma-1, din-1, ssl-1, alg-1, dip-2, grk-1, zag-1, lrk-1, set-16, frm-5.1, C17H11.6, nsy-1, dpy-22, spc-1, plx-2, apb-1, ceh-48, Y64G10A.7, bam-2, chts-1, F10G8.8, osg-1,
crb-1, F54E4.3, asd-2, tol-1, che-3, cdh-3, gogo-1, ten-1, let-526, mig-10, egl-27, lgl-1, mab-20, ajm-1, C35E7.4, dep-1, klc-2, F46H5.4, kal-1, somi-1, epc-1, lit-1, F20C5.6, vab-3, scd-1,
let-19, unc-6, rrc-1, F43B10.1, nlr-1, agr-1, egl-30, apa-2, unc-73, sor-1, wnk-1, ark-1, W06H8.6, F47G4.4, F11D5.1, rig-1, cbp-1, clc-8, cdh-4, unc-53, cnt-2, ptrn-1, fmi-1, sad-1, zfh-2,
toca-1, W03G11.4, Y39G10AR.11, madd-2, ttx-1, K09F5.6, syg-2, lron-11, dpy-21, bug-1, myrf-2, unc-70, F38B6.6, tag-278, zfp-1, F57A8.1, R04E5.8, fmil-1, ncx-3, rpm-1, unc-33, dpy-27, chd-3, sup-12, ceh-20,
sup-37, chd-7, hmr-1, dsh-1, miz-1, flcn-1, elt-6, daf-19, afd-1, smp-1, C02B10.3, coh-1, F07C6.4, B0198.3, C06B8.7, apl-1, F57G12.1, F52G3.1, wdfy-3, pqn-41, ttbk-7, mig-15, R03H10.2, dlg-1, lrp-2,
ccep-290, frm-3, baz-2, sma-9, F39C12.1, zoo-1, slo-1, grdn-1, lin-59, mig-38, ddr-2, unc-83, tsp-17, dys-1, ceh-6, ncam-1, syd-2, bed-2, jmjd-3.1, sax-3, mel-11, dgn-1, syd-9, gei-8, shn-1
